Gene list: Macular Edema, Cystoid
Species: Homo sapiens
Database: Enrichr library DisGeNET
Set type: genes associated with a disease
Resource: https://www.disgenet.org

Genes (15):
ANGPTL4 ARHGEF18 CYMD FOXP3 GSS HLA-A IL10 IRF5 NOD2 NOS3 NR2E3 PDE6G RIMS1 ROM1 VEGFA
